TG(20:2n6/22:6(4Z,7Z,10Z,13Z,16Z,19Z)/20:4(5Z,8Z,11Z,14Z))
Homo sapiens, Harmonizome dataset HMDB Metabolites of Enzymes

Link: http://www.hmdb.ca/metabolites/HMDB53630
Set type: metabolite
Association: protein-metabolite associations by manual literature curation
Measurement: association by literature curation

Genes (34):
- APOA1 (apolipoprotein A1)
- APOA4 (apolipoprotein A4)
- APOA5 (apolipoprotein A5)
- APOB (apolipoprotein B)
- APOC3 (apolipoprotein C3)
- APOE (apolipoprotein E)
- CD36 (CD36 molecule (CD36 blood group))
- CEL (carboxyl ester lipase)
- CES1 (carboxylesterase 1)
- CETP (cholesteryl ester transfer protein)
- CPT1A (carnitine palmitoyltransferase 1A)
- CPT1B (carnitine palmitoyltransferase 1B)
- CPT2 (carnitine palmitoyltransferase 2)
- DGAT1 (diacylglycerol O-acyltransferase 1)
- DGAT2 (diacylglycerol O-acyltransferase 2)
- LIPA (lipase A, lysosomal acid type)
- LIPC (lipase C, hepatic type)
- LIPE (lipase E, hormone sensitive type)
- LIPF (lipase F, gastric type)
- LIPG (lipase G, endothelial type)
- LPL (lipoprotein lipase)
- MGLL (monoglyceride lipase)
- MOGAT1 (monoacylglycerol O-acyltransferase 1)
- MOGAT2 (monoacylglycerol O-acyltransferase 2)
- MOGAT3 (monoacylglycerol O-acyltransferase 3)
- MTTP (microsomal triglyceride transfer protein)
- P4HB (prolyl 4-hydroxylase subunit beta)
- PLB1 (phospholipase B1)
- PNLIP (pancreatic lipase)
- PNLIPRP1 (pancreatic lipase related protein 1)
- PNLIPRP2 (pancreatic lipase related protein 2 (gene/pseudogene))
- PNPLA3 (patatin like domain 3, 1-acylglycerol-3-phosphate O-acyltransferase)
- PNPLA4 (patatin like domain 4, phospholipase and triacylglycerol lipase)
- SLC27A1 (solute carrier family 27 member 1)
